Organism: Homo sapiens
Source: Harmonizome dataset CTD Gene-Chemical Interactions
Set type: chemical
Association: gene-chemical associations by manual literature curation
Measurement: association by literature curation

Genes (14):
- BCL2L11 (BCL2 like 11)
- CASP3 (caspase 3)
- CASP7 (caspase 7)
- CCNB1 (cyclin B1)
- CCND1 (cyclin D1)
- CDK2 (cyclin dependent kinase 2)
- CDK4 (cyclin dependent kinase 4)
- EIF4EBP1 (eukaryotic translation initiation factor 4E binding protein 1)
- MAPK1 (mitogen-activated protein kinase 1)
- MAPK3 (mitogen-activated protein kinase 3)
- MYC (MYC proto-oncogene, bHLH transcription factor)
- PARP1 (poly(ADP-ribose) polymerase 1)
- RPS6KA1 (ribosomal protein S6 kinase A1)
- SOCS3 (suppressor of cytokine signaling 3)

Gene list: AZD 6244
Link: http://ctdbase.org/detail.go?type=chem&acc=C517975
